Compound: NSC153399
Species: Homo sapiens
Database: Probes & Drugs

Targets (7):
- FBXO3 (F-box protein 3): biochemical pActivity 4.7
- KDM4E (lysine demethylase 4E): biochemical pActivity 5.0
- KMT2A (lysine methyltransferase 2A): biochemical pActivity 4.4
- MAPT (microtubule associated protein tau): biochemical pActivity 5.0
- MEN1 (menin 1): biochemical pActivity 4.4
- TIMM10 (translocase of inner mitochondrial membrane 10): biochemical pActivity 4.56
- TIMM23 (translocase of inner mitochondrial membrane 23): biochemical pActivity 5.0
